GO term: plasma membrane proton-transporting V-type ATPase complex
Species: Rattus norvegicus
Database: Gene Ontology annotations
Description: A proton-transporting two-sector ATPase complex found in the plasma membrane.
Identifier: GO:0033181
Synonyms: plasma membrane hydrogen ion-transporting ATPase
Parent terms: is a proton-transporting V-type ATPase complex; is a plasma membrane protein complex
Aspect: cellular component
Evidence codes: IBA biological aspect of ancestor

Genes annotated directly (1):
- Atp6v0d2 (ATPase H+ transporting V0 subunit D2): part of, IBA
